mesonephric duct morphogenesis
Sus scrofa, Gene Ontology annotations

The process in which the anatomical structures of the mesonephric duct are generated and organized. A mesonephric duct is a tube drains the mesonephros.

Identifier: GO:0072180
Parent terms: is a mesonephric tubule morphogenesis; is a nephric duct morphogenesis; part of mesonephric duct development
Aspect: biological process
Evidence codes: IEA electronic annotation

Genes annotated directly (1):
- OSR1 (odd-skipped related transcription factor 1): involved in, IEA
